# resistance to chemicals: normal (paraquat)

Organism: Candida albicans SC5314
Source: Candida Genome Database phenotype annotations

Genes whose perturbation gives this phenotype (2):
- SMF12 (divalent metal ion transporter): null, homozygous diploid, classical genetics, mutant shows reduced SOD activity but normal sensitivity to superoxide toxicity PMID:37363924
- SMF13: null, homozygous diploid, classical genetics, mutant shows reduced SOD activity but normal sensitivity to superoxide toxicity PMID:37363924

Parent terms: is a resistance to chemicals: normal
